microRNA set: negative regulation of cholesterol biosynthetic process (GO:0045541)
Species: Homo sapiens
Database: miEAA, GO Annotations mature

microRNAs (6):
- hsa-miR-185-3p
- hsa-miR-185-5p
- hsa-miR-30c-5p
- hsa-miR-342-5p
- hsa-miR-548p
- hsa-miR-98-5p
